Disease: opportunistic bacterial infectious disease
Species: Homo sapiens
Database: Alliance of Genome Resources disease annotations
Description: A bacterial infectious disease that results in infection by bacteria in individuals whose host defense mechanisms have been compromised.
Identifier: DOID:0050340
Parent terms: is a bacterial infectious disease
Child terms with annotated genes: nocardiosis (2)
Evidence codes: IEA electronic annotation

Associated genes (9):
- SMARCC2 (SWI/SNF related BAF chromatin remodeling complex subunit C2): implicated via orthology, IEA based on mor (Dme)
- AKIRIN1 (akirin 1): implicated via orthology, IEA based on akirin (Dme)
- SMARCA2 (SWI/SNF related BAF chromatin remodeling complex subunit ATPase 2): implicated via orthology, IEA based on brm (Dme)
- AKIRIN2 (akirin 2): implicated via orthology, IEA based on akirin (Dme)
- SMARCA4 (SWI/SNF related BAF chromatin remodeling complex subunit ATPase 4): implicated via orthology, IEA based on brm (Dme)
- NFKB2 (nuclear factor kappa B subunit 2): implicated via orthology, IEA based on Rel (Dme)
- SMARCC1 (SWI/SNF related BAF chromatin remodeling complex subunit C1): implicated via orthology, IEA based on mor (Dme)
- PRKN (parkin RBR E3 ubiquitin protein ligase): implicated via orthology, IEA based on park (Dme)
- NFKB1 (nuclear factor kappa B subunit 1): implicated via orthology, IEA based on Rel (Dme)

Further genes annotated to more specific terms (2):
COMT CXCL8
